sodium ion homeostasis
Homo sapiens, Harmonizome dataset GO Biological Process Annotations 2025

Any process involved in the maintenance of an internal steady state of sodium ions within an organism or cell. (Gene Ontology, GO_0055078)

Link: http://amigo.geneontology.org/amigo/term/GO:0055078
Set type: biological process
Association: gene-biological process associations from curated gene annotations
Measurement: association by literature curation

Genes (26):
ATP12A ATP1A2 ATP1A3 ATP1A4 ATP1B1 ATP1B2 ATP1B3 ATP4A ATP4B CYP11B2 CYP4A11 CYP4F12 CYP4F2 FXYD2 SCN7A SCNN1A SCNN1B SCNN1D SCNN1G SLC12A1 SLC12A2 SLC12A3 SLC8A1 SLC9A1 SLC9B2
TMPRSS3
